Organism: Homo sapiens
Source: Human Reference Atlas ASCT+B tables
Organ: allen brain
References: Siletti, Kimberly et al. 2022. "Transcriptomic diversity of cell types across the adult human brain." bioRxiv. https://doi.org/10.1101/2022.10.12.511898; https://doi.org/10.1101/2022.10.12.511898

Gene markers (3):
LHX9, LINC01798, ONECUT1

Cell type: Splat_340, allen brain
Located in: brain
